GO term: negative regulation of granulocyte macrophage colony-stimulating factor production
Species: Macaca mulatta
Database: Gene Ontology annotations
Description: Any process that stops, prevents, or reduces the frequency, rate, or extent of granulocyte macrophage colony-stimulating factor production.
Identifier: GO:0032685
Synonyms: down regulation of granulocyte macrophage colony-stimulating factor production; down-regulation of granulocyte macrophage colony-stimulating factor production; downregulation of granulocyte macrophage colony-stimulating factor production; negative regulation of GM-CSF production; negative regulation of granulocyte macrophage colony stimulating factor production
Parent terms: is a negative regulation of cytokine production; is a regulation of granulocyte macrophage colony-stimulating factor production; is a negative regulation of protein metabolic process
Regulates: negatively regulates granulocyte macrophage colony-stimulating factor production
Aspect: biological process
Evidence codes: IEA electronic annotation

Genes annotated directly (1):
- CD84 (CD84 molecule): involved in, IEA
